Organism: Homo sapiens
Source: Enrichr library Orphanet Augmented 2021
Set type: genes associated with a disease
Resource: http://www.orphadata.org/

Genes (101):
- ABCE1 (ATP binding cassette subfamily E member 1)
- ABRAXAS2 (abraxas 2, BRISC complex subunit)
- API5 (apoptosis inhibitor 5)
- ASNSD1 (asparagine synthetase domain containing 1)
- CAAP1 (caspase activity and apoptosis inhibitor 1)
- CAPRIN1 (cell cycle associated protein 1)
- CCDC43 (coiled-coil domain containing 43)
- CCT8 (chaperonin containing TCP1 subunit 8)
- CDC123 (cell division cycle 123)
- CDC23 (cell division cycle 23)
- CEBPZ (CCAAT enhancer binding protein zeta)
- COPB1 (coat protein complex I subunit beta 1)
- COPS2 (COP9 signalosome subunit 2)
- COPS3 (COP9 signalosome subunit 3)
- CPSF3 (cleavage and polyadenylation specific factor 3)
- CSE1L (chromosome segregation 1 like)
- CUL2 (cullin 2)
- DCUN1D5 (defective in cullin neddylation 1 domain containing 5)
- DDX1 (DEAD-box helicase 1)
- DDX20 (DEAD-box helicase 20)
- DDX21 (DExD-box helicase 21)
- DDX50 (DExD-box helicase 50)
- DESI2 (desumoylating isopeptidase 2)
- DHX15 (DEAH-box helicase 15)
- DHX29 (DExH-box helicase 29)
- DHX9 (DExH-box helicase 9)
- DLD (dihydrolipoamide dehydrogenase)
- EFL1 (elongation factor like GTPase 1)
- EIF2S1 (eukaryotic translation initiation factor 2 subunit alpha)
- EPRS1 (glutamyl-prolyl-tRNA synthetase 1)
- ETF1 (eukaryotic translation termination factor 1)
- EXOSC9 (exosome component 9)
- G3BP1 (G3BP stress granule assembly factor 1)
- GARS1 (glycyl-tRNA synthetase 1)
- GDI2 (GDP dissociation inhibitor 2)
- GPN1 (GPN-loop GTPase 1)
- GTF2F2 (general transcription factor IIF subunit 2)
- GTPBP4 (GTP binding protein 4)
- HNRNPK (heterogeneous nuclear ribonucleoprotein K)
- IARS1 (isoleucyl-tRNA synthetase 1)
- ILF2 (interleukin enhancer binding factor 2)
- INTS13 (integrator complex subunit 13)
- KPNA3 (karyopherin subunit alpha 3)
- LRRC40 (leucine rich repeat containing 40)
- LTV1 (LTV1 ribosome biogenesis factor)
- MAIP1 (matrix AAA peptidase interacting protein 1)
- MAK16 (MAK16 homolog)
- MASTL (microtubule associated serine/threonine kinase like)
- METAP1 (methionyl aminopeptidase 1)
- METAP2 (methionyl aminopeptidase 2)
- MMADHC (metabolism of cobalamin associated D)
- MRPL39 (mitochondrial ribosomal protein L39)
- MRPL47 (mitochondrial ribosomal protein L47)
- NAA15 (N-alpha-acetyltransferase 15, NatA auxiliary subunit)
- NAA35 (N-alpha-acetyltransferase 35, NatC auxiliary subunit)
- NAA50 (N-alpha-acetyltransferase 50, NatE catalytic subunit)
- NIPA2 (NIPA magnesium transporter 2)
- NOC3L (NOC3 like DNA replication regulator)
- NOL11 (nucleolar protein 11)
- NUDCD1 (NudC domain containing 1)
- NUFIP1 (nuclear FMR1 interacting protein 1)
- NUP54 (nucleoporin 54)
- OXSR1 (oxidative stress responsive kinase 1)
- PLAA (phospholipase A2 activating protein)
- PLRG1 (pleiotropic regulator 1)
- POLR1F (RNA polymerase I subunit F)
- POLR2B (RNA polymerase II subunit B)
- PRPF4 (pre-mRNA splicing tri-snRNP complex factor PRPF4)
- PSMC2 (proteasome 26S subunit, ATPase 2)
- PSMD1 (proteasome 26S subunit, non-ATPase 1)
- PSMD12 (proteasome 26S subunit, non-ATPase 12)
- PSMD14 (proteasome 26S subunit, non-ATPase 14)
- PUM3 (pumilio RNA binding family member 3)
- PWP1 (PWP1 homolog, endonuclein)
- RARS1 (arginyl-tRNA synthetase 1)
- RINT1 (RAD50 interactor 1)
- RIOK2 (RIO kinase 2)
- RPF1 (ribosome production factor 1 homolog)
- RRN3 (RNA polymerase I transcription factor RRN3)
- SAAL1 (serum amyloid A like 1)
- SRP54 (signal recognition particle 54)
- SRP72 (signal recognition particle 72)
- STRAP (serine/threonine kinase receptor associated protein)
- TARS1 (threonyl-tRNA synthetase 1)
- TFB2M (transcription factor B2, mitochondrial)
- TIMM23 (translocase of inner mitochondrial membrane 23)
- TIPRL (TOR signaling pathway regulator)
- TRMT10C (tRNA methyltransferase 10C, mitochondrial RNase P subunit)
- TSR1 (TSR1 ribosome maturation factor)
- UBQLN1 (ubiquilin 1)
- UTP15 (UTP15 small subunit processome component)
- VCP (valosin containing protein)
- VTA1 (vesicle trafficking 1)
- WDR36 (WD repeat domain 36)
- WDR43 (WD repeat domain 43)
- WDR75 (WD repeat domain 75)
- XRCC5 (X-ray repair cross complementing 5)
- XRN2 (5'-3' exoribonuclease 2)
- YARS2 (tyrosyl-tRNA synthetase 2)
- YME1L1 (YME1 like 1 ATPase)
- ZW10 (zw10 kinetochore protein)

Gene set: PLAA-associated neurodevelopmental disorder ORPHA:521426
